microRNA set: CEBPG
Species: Homo sapiens
Database: miEAA, miRTarBase mature

microRNAs (37):
hsa-miR-186-5p, hsa-miR-3151-3p, hsa-miR-1276, hsa-miR-652-3p, hsa-miR-200b-5p, hsa-miR-361-5p, hsa-miR-631, hsa-miR-5702, hsa-miR-200a-5p, hsa-miR-152-3p, hsa-miR-193a-5p, hsa-miR-148a-3p, hsa-miR-6819-3p, hsa-miR-548t-3p, hsa-miR-550b-3p, hsa-miR-492, hsa-miR-490-5p, hsa-miR-6739-5p, hsa-miR-548ap-3p, hsa-miR-33a-5p, hsa-miR-8081, hsa-miR-6886-5p, hsa-miR-6877-3p, hsa-miR-7157-3p, hsa-miR-4639-5p,
hsa-miR-148b-3p, hsa-miR-8075, hsa-miR-125b-5p, hsa-miR-548p, hsa-miR-627-5p, hsa-miR-4311, hsa-miR-512-3p, hsa-miR-5008-3p, hsa-miR-3661, hsa-miR-548aa, hsa-miR-937-5p, hsa-miR-6737-3p
